Organism: Homo sapiens
Source: Alliance of Genome Resources disease annotations
Evidence codes: IAGP association of genotype and phenotype; IDA direct assay; IEA electronic annotation

Associated genes (2):
- DAG1 (dystroglycan 1): implicated, IDA PMID:15833425
- SGCA (sarcoglycan alpha): implicated, IDA PMID:17653106; IAGP | implicated via orthology, IEA based on Sgca (Mmu)

Disease: autosomal recessive limb-girdle muscular dystrophy type 2D
An autosomal recessive limb-girdle muscular dystrophy that has material basis in homozygous or compound heterozygous mutation in the alpha-sarcoglycan gene (SGCA) on chromosome 17q.
Identifier: DOID:0110278
Synonyms: adhalinopathies; alpha-sarcoglycanopathies; alpha-sarcoglycanopathy; DMDA2; Duchenne-like autosomal recessive muscular dystrophy type 2; LGMD2D
Parent terms: is a cardiomyopathy; is a autosomal recessive limb-girdle muscular dystrophy; is a Respiration Disorders
